Organism: Mus musculus
Source: miEAA, miRTarBase mature

microRNAs (21):
mmu-let-7b-5p mmu-miR-130b-3p mmu-miR-130a-3p mmu-miR-212-3p mmu-miR-34b-5p mmu-miR-362-5p mmu-miR-152-3p mmu-miR-669a-3-3p mmu-miR-425-5p mmu-miR-136-5p mmu-miR-301b-3p mmu-miR-721 mmu-miR-148a-3p mmu-miR-132-3p mmu-miR-301a-3p mmu-miR-223-3p mmu-miR-181a-5p mmu-miR-340-5p mmu-miR-669o-3p mmu-miR-148b-3p mmu-miR-669a-3p

microRNA set: Arrdc3
